DNA topoisomerase type I (single strand cut, ATP-independent) activity
Candidozyma auris, Gene Ontology annotations

Catalysis of a DNA topological transformation by transiently cleaving one DNA strand at a time to allow passage of another strand; changes the linking number by +1 per catalytic cycle.

Identifier: GO:0003917
Synonyms: type I DNA topoisomerase activity; type I topoisomerase activity
Parent terms: is a DNA topoisomerase activity
Aspect: molecular function
Evidence codes: IEA electronic annotation

Genes annotated directly (2):
- CJI97_003833: enables, IEA
- CJI97_003496: enables, IEA
